Gene set: Melanoma, B16
Species: Homo sapiens
Database: Enrichr library DisGeNET
Set type: genes associated with a disease
Resource: https://www.disgenet.org

Genes (135):
ANKRD36B, ANTXR1, ASF1A, BCL2, C1QA, CALM1, CALM2, CALM3, CALR, CAMKMT, CCL5, CD160, CD40, CDK4, CNTRL, CRTC1, CSF2, CTLA4, CXADR, CXCR4, DCT, DCTN4, DDX53, DLL1, DLX2,
EFNB2, ENO1, ERBB2, ESR1, FGF2, FLT1, FOXP3, GAPDH, GGT1, GGT2P, GGTLC1, GGTLC3, GGTLC4P, GGTLC5P, GLB1, GNE, GTF2H1, HGF, HLA-B, HPR, HPSE, HSF1, HSP90AA1, HSPA4, HSPB1,
HSPB2, HSPB3, HSPD1, HYOU1, IFNA1, IFNA13, IFNB1, IFNG, IL10, IL1B, IL2, IL4R, IL6, IL6ST, IRF7, ITGAM, ITIH4, KDM7A, KDR, KHDRBS1, KRIT1, LAMTOR1, LEF1, LINC01194, LOC102724197,
LRPPRC, MAGEC2, MIR21, MLANA, MMP9, MSX2, MT-CO2, MTOR, MUC1, MYO5A, NAA10, NCOA5, NME1, NR3C1, NRCAM, NSMAF, NUP62, OPRM1, PDCD4, PIK3CD, PMEL, POMC, PRDX6, PRSS1, PRTN3,
PTGS2, PTP4A3, PTX3, PXN, RAB27A, RALBP1, RANBP2, RNH1, RTL1, SEA, SLC35A4, SMPD1, SMR3B, SQSTM1, STAB1, STAT3, STING1, SUPT20H, SYF2, TERT, TGFB1, TGFBR1, TNF, TNFSF14, TRP-AGG2-5,
TRP-AGG2-6, TRPC1, TYR, TYRP1, VEGFA, VEGFB, VTN, XCL1, ZEB2, ZNF654
